GO0042662 negative regulation of mesodermal cell fate specification
Mus musculus, miEAA, miRWalk GO mature

microRNAs (6):
mmu-miR-290a-3p, mmu-miR-291a-3p, mmu-miR-292a-3p, mmu-miR-293-3p, mmu-miR-294-3p, mmu-miR-295-3p
